Compounds and their targets, Probes & Drugs
Organism: Homo sapiens

PD140283: NS3 (biochemical pActivity 5.68)
PD140281: NS3 (biochemical pActivity 5.7)
PD140267: NS3 (biochemical pActivity 5.77)
PD184459: NS3 (biochemical pActivity 5.77)
Hibenzate: NS3 (biochemical pActivity 5.8)
Asp-D-Glu-Leu-Glu-Cha-Cys: NS3 (biochemical pActivity 5.81)
AcAsp-Glu-Dif-Lys-Cha-Cys: NS3 (biochemical pActivity 5.91)
AcGlu-Dif-Ile-Cha-Cys: NS3 (biochemical pActivity 5.96)
Temoporfin: NS3 (biochemical pActivity 5.96; cellular pActivity 7.66)
PD183587: NS3 (biochemical pActivity 6.0)
PD242639: NS3 (biochemical pActivity 6.0)
NSC157058: NS3 (biochemical pActivity 6.09)
THONNINGIANIN B: NS3 (biochemical pActivity 6.1); PTPN1 (biochemical pActivity 4.66)
AcAsp-Glu-Met-Glu-Glu-Cys: NS3 (biochemical pActivity 6.3)
AcGlu-Dif-Glu-Cha-Cys: NS3 (biochemical pActivity 6.32)
AcAsp-Glu-Met-Glu-Nal-Cyse: NS3 (biochemical pActivity 6.36)
AcAsp-Glu-Met-Glu-Cha-Cys: NS3 (biochemical pActivity 6.38)
NS2B/NS3-IN-3: NS3 (biochemical pActivity 6.5)
GDC-0917: NS3 (biochemical pActivity 6.52)
PD138280: NS3 (biochemical pActivity 6.56; cellular pActivity 7.0); GP1 (covalent; biochemical pActivity 7.02)
PD140279: NS3 (biochemical pActivity 6.58)
NOGALAMYCIN: NS3 (biochemical pActivity 7.0)
BMS-605339: NS3 (biochemical pActivity 7.02); CYP3A4 (biochemical pActivity 5.7)
AcAsp-Glu-Dif-Ile-Cha-Cys: NS3 (biochemical pActivity 7.09)
AcAsp-Glu-Leu-Glu-Cha-Cys: NS3 (biochemical pActivity 7.22)
AcAsp-Glu-Cha-Val-Prb-Cpg: NS3 (biochemical pActivity 7.29)
AcAsp-Glu-Dif-Glu-Cha-Cys: NS3 (biochemical pActivity 7.4)
AcAsp-D-Glu-Leu-Glu-Cha-Cys: NS3 (biochemical pActivity 7.64)
PD140269: NS3 (biochemical pActivity 7.68)
PD140273: NS3 (biochemical pActivity 7.82)
PMID12372533C20: NS3 (biochemical pActivity 8.22); ELANE (biochemical pActivity 6.1); CTRC (inhibitor; biochemical pActivity 7.3)
AcAsp-D-Gla-Leu-Ile-Cha-Cys: NS3 (biochemical pActivity 9.12)
SIMEPREVIR: NS3 (biochemical pActivity 9.3); REP (biochemical pActivity 5.26); CTSS (cellular pActivity 6.1)
PD193452: NS3 (cellular pActivity 6.55)
ASUNAPREVIR: NS3 (inhibitor; biochemical pActivity 9.0; drug target); GAG-POL (inhibitor)
CILUPREVIR: NS3 (inhibitor; biochemical pActivity 9.31; drug target)
DANOPREVIR: NS3 (inhibitor; biochemical pActivity 9.7; drug target); GAG-POL (inhibitor)
GLECAPREVIR: NS3 (inhibitor; biochemical pActivity 9.8; drug target)
GRAZOPREVIR: NS3 (inhibitor; biochemical pActivity 9.96; drug target); GAG-POL (inhibitor)
Furaprevir: NS3 (inhibitor; drug target)
